OR8D4 (Homo sapiens): relations recorded in curated interaction databases

OR8D4 interacts with BAG3 (BioGRID) [PMID 23824909].